Organism: Mus musculus
Source: miEAA, GO Annotations indirect mature

microRNAs (30):
mmu-miR-466f-3p, mmu-miR-1896, mmu-miR-466i-5p, mmu-miR-149-5p, mmu-miR-340-5p, mmu-miR-466q, mmu-miR-488-5p, mmu-miR-466k, mmu-miR-122-5p, mmu-miR-467f, mmu-miR-3110-3p, mmu-miR-24-3p, mmu-miR-129-2-3p, mmu-miR-26b-5p, mmu-miR-669c-3p, mmu-miR-30e-5p, mmu-miR-129-1-3p, mmu-miR-466l-5p, mmu-miR-5133, mmu-miR-509-5p, mmu-miR-3064-5p, mmu-miR-17-5p, mmu-miR-26a-5p, mmu-miR-3085-3p, mmu-miR-3470a,
mmu-miR-28b, mmu-miR-466d-5p, mmu-miR-28c, mmu-miR-296-5p, mmu-miR-5101

microRNA set: L-ornithine transmembrane transporter activity (GO:0000064)
